Gene list: coeliac disease.
Species: Homo sapiens
Database: Harmonizome dataset GAD Gene-Disease Associations
Description: A food allergy that is caused by a reaction located_in small intestine to gliadin, a prolamin (gluten protein) found in wheat, and similar proteins found in the crops of the tribe Triticeae. The disease is associated with HLA-DQ gene. It has_symptom abdominal pain, has_symptom constipation, has_symptom diarrhea, has_symptom nausea and vomiting, and has_symptom loss of appetite.. A malabsorption syndrome that is precipitated by the ingestion of GLUTEN-containing foods, such as wheat, rye, and barley. It is characterized by INFLAMMATION of the SMALL INTESTINE, loss of MICROVILLI structure, failed INTESTINAL ABSORPTION, and MALNUTRITION.|A food hypersensitivity that is caused by a reaction located_in small intestine to gliadin, a prolamin (gluten protein) found in wheat, and similar proteins found in the crops of the tribe Triticeae. The disease is associated with HLA-DQ gene. It has_symptom abdominal pain, has_symptom constipation, has_symptom diarrhea, has_symptom nausea and vomiting, and has_symptom loss of appetite.|A malabsorption syndrome that is precipitated by the ingestion of foods containing GLUTEN, such as wheat, rye, and barley. It is characterized by INFLAMMATION of the SMALL INTESTINE, loss of MICROVILLI structure, failed INTESTINAL ABSORPTION, and MALNUTRITION. (Experimental Factor Ontology, EFO_0001060)
Set type: disease
Association: gene-disease associations curated from genetic association studies
Measurement: genetic association by data aggregation from genome-wide association and other genetic association studies

Genes (1):
- ANPEP (alanyl aminopeptidase, membrane)
